Organism: Arabidopsis thaliana
Source: Gene Ontology annotations
Aspect: biological process
Evidence codes: IGI genetic interaction; IMP mutant phenotype

Genes annotated directly (11):
- WDR55 (transducin family protein / WD-40 repeat family protein): involved in, IMP PMID:23803743
- CTF7 (protein CTF7): acts upstream of or within, IMP PMID:25848842
- CDS2 (cytidinediphosphate diacylglycerol synthase 2): acts upstream of or within, IGI with CDS1 PMID:23711240
- TPS1 (trehalose-6-phosphate synthase): acts upstream of or within, IMP PMID:32276986
- AT5G08450 (zinc finger CCCH domain protein): acts upstream of or within, IMP PMID:24058159
- AT1G67360 (Rubber elongation factor protein (REF)): acts upstream of or within, IMP PMID:26903535
- CDS1 (CDP-diacylglycerol synthase 1): acts upstream of or within, IGI with CDS2 PMID:23711240
- AAK6 (P-loop containing nucleoside triphosphate hydrolases superfamily protein): involved in, IMP PMID:23121860
- MMP (matrix metalloproteinase): involved in, IMP PMID:11726650
- AT3G05500 (Rubber elongation factor protein (REF)): acts upstream of or within, IMP PMID:26903535
- AT2G47780 (Rubber elongation factor protein (REF)): acts upstream of or within, IMP PMID:26903535

GO term: developmental vegetative growth
The increase in size or mass of non-reproductive plant parts.
Identifier: GO:0080186
Parent terms: is a developmental growth
